GO term: positive regulation of glucosylceramide catabolic process
Species: Canis lupus familiaris
Database: Gene Ontology annotations
Description: Any process that activates or increases the frequency, rate or extent of glucosylceramide catabolic process.
Identifier: GO:2000753
Synonyms: positive regulation of glucosylceramide breakdown; positive regulation of glucosylceramide catabolism; positive regulation of glucosylceramide degradation
Parent terms: is a positive regulation of lipid catabolic process; is a regulation of glucosylceramide catabolic process
Regulates: positively regulates glucosylceramide catabolic process
Aspect: biological process
Evidence codes: IEA electronic annotation

Genes annotated directly (1):
- PRKCD (protein kinase C delta): involved in, IEA
